Organism: Homo sapiens
Source: miEAA, GO Annotations indirect mature

microRNAs (62):
hsa-miR-1277-5p, hsa-miR-129-5p, hsa-miR-130b-3p, hsa-miR-142-3p, hsa-miR-146a-5p, hsa-miR-146b-5p, hsa-miR-155-5p, hsa-miR-181a-5p, hsa-miR-181b-5p, hsa-miR-181c-5p, hsa-miR-181d-5p, hsa-miR-190a-3p, hsa-miR-20a-5p, hsa-miR-216b-3p, hsa-miR-30a-5p, hsa-miR-3125, hsa-miR-3140-3p, hsa-miR-335-5p, hsa-miR-3663-3p, hsa-miR-3689d, hsa-miR-377-5p, hsa-miR-3916, hsa-miR-3976, hsa-miR-4262, hsa-miR-4286,
hsa-miR-4455, hsa-miR-455-3p, hsa-miR-4662a-3p, hsa-miR-4662a-5p, hsa-miR-496, hsa-miR-5011-5p, hsa-miR-541-5p, hsa-miR-548u, hsa-miR-552-3p, hsa-miR-6086, hsa-miR-6124, hsa-miR-6134, hsa-miR-640, hsa-miR-6499-3p, hsa-miR-6516-5p, hsa-miR-665, hsa-miR-6758-5p, hsa-miR-6769a-5p, hsa-miR-6769b-5p, hsa-miR-6807-5p, hsa-miR-6832-5p, hsa-miR-6840-3p, hsa-miR-6851-5p, hsa-miR-6856-5p, hsa-miR-6859-5p,
hsa-miR-6867-5p, hsa-miR-6869-5p, hsa-miR-6871-5p, hsa-miR-6880-5p, hsa-miR-6885-3p, hsa-miR-7153-5p, hsa-miR-7161-5p, hsa-miR-7847-3p, hsa-miR-8055, hsa-miR-8081, hsa-miR-8087, hsa-miR-93-5p

microRNA set: Golgi apparatus mannose trimming (GO:1904381)
